Disease: neurodevelopmental disorder with dysmorphic facies and behavioral abnormalities
Species: Xenopus tropicalis
Database: Alliance of Genome Resources disease annotations
Description: An autosomal dominant intellectual developmental disorder that has material basis in heterozygous mutation in the SRSF1 gene on chromosome 17q22.
Identifier: DOID:0070513
Synonyms: NEDFBA
Parent terms: is a autosomal dominant intellectual developmental disorder
Evidence codes: IEA electronic annotation

Associated genes (1):
- srsf1 (serine/arginine-rich splicing factor 1): implicated via orthology, IEA based on SRSF1 (Hsa)
